Organism: Rattus norvegicus
Source: miEAA, GO Annotations indirect mature

microRNAs (2):
rno-miR-181a-5p, rno-miR-218a-5p

microRNA set: isopeptide cross-linking via N6-(L-isoglutamyl)-L-lysine (GO:0018153)
